GO term: transporter regulator activity
Species: Canis lupus familiaris
Database: Gene Ontology annotations
Description: Binds to and modulates the activity of a transporter.
Identifier: GO:0141108
Parent terms: is a molecular function regulator activity
Child terms with annotated genes: channel regulator activity (117); transporter activator activity (12); transporter inhibitor activity (23)
Aspect: molecular function
Evidence codes: IEA electronic annotation

Genes annotated directly (2):
- HAMP (hepcidin antimicrobial peptide): enables, IEA
- SNCA (synuclein alpha): enables, IEA

Further genes annotated to more specific terms (120):
- CAV3 (caveolin 3)
- FXYD5 (FXYD domain containing ion transport regulator 5)
- FXYD4 (FXYD domain containing ion transport regulator 4)
- FXYD2 (FXYD domain containing ion transport regulator 2)
- CLCN2 (chloride voltage-gated channel 2)
- TMEM168 (transmembrane protein 168)
- CABP1 (calcium binding protein 1)
- KCNIP4 (potassium voltage-gated channel interacting protein 4)
- KCNS1 (potassium voltage-gated channel modifier subfamily S member 1)
- ACTN2 (actinin alpha 2)
- CFTR (CF transmembrane conductance regulator)
- FXYD6 (FXYD domain containing ion transport regulator 6)
- KCNAB1 (potassium voltage-gated channel subfamily A regulatory beta subunit 1)
- SGK3 (serum/glucocorticoid regulated kinase family, member 3)
- CACNG6 (calcium voltage-gated channel auxiliary subunit gamma 6)
- A0A8I3PYI8
- TSPAN13 (tetraspanin 13)
- WNK1 (WNK lysine deficient protein kinase 1)
- NEDD4 (NEDD4 E3 ubiquitin protein ligase)
- STIMATE
- NALF1 (NALCN channel auxiliary factor 1)
- KCNE3 (potassium voltage-gated channel subfamily E regulatory subunit 3)
- KCNMB4 (potassium calcium-activated channel subfamily M regulatory beta subunit 4)
- LAMP1 (lysosomal associated membrane protein 1)
- KCNG1 (potassium voltage-gated channel modifier subfamily G member 1)
- SMDT1 (single-pass membrane protein with aspartate rich tail 1)
- CACNG5 (calcium voltage-gated channel auxiliary subunit gamma 5)
- RASA3 (RAS p21 protein activator 3)
- FKBP1B (FKBP prolyl isomerase 1B)
- WNK4 (WNK lysine deficient protein kinase 4)
- SLC30A1 (solute carrier family 30 member 1)
- GRM2 (glutamate metabotropic receptor 2)
- A0A8I3Q152
- KCNG3 (potassium voltage-gated channel modifier subfamily G member 3)
- FXYD3 (FXYD domain containing ion transport regulator 3)
- ADRB2 (adrenoceptor beta 2)
- ARFGAP2 (ADP ribosylation factor GTPase activating protein 2)
- UNC93A (unc-93 homolog A)
- A0A8I3MJK1
- MICU1 (mitochondrial calcium uptake 1)
- DLG1 (discs large MAGUK scaffold protein 1)
- CACHD1 (cache domain containing 1)
- FXYD1 (FXYD domain containing ion transport regulator 1)
- TMPRSS3 (transmembrane serine protease 3)
- KCNMB3 (potassium calcium-activated channel subfamily M regulatory beta subunit 3)
- KCNAB3 (potassium voltage-gated channel subfamily A regulatory beta subunit 3)
- KCNMB1 (potassium calcium-activated channel subfamily M regulatory beta subunit 1)
- KCNG4 (potassium voltage-gated channel modifier subfamily G member 4)
- KCNS3 (potassium voltage-gated channel modifier subfamily S member 3)
- SGK1 (serum/glucocorticoid regulated kinase 1)
- KCNV2 (potassium voltage-gated channel modifier subfamily V member 2)
- CABP5 (calcium binding protein 5)
- PHPT1 (phosphohistidine phosphatase 1)
- AMIGO1 (adhesion molecule with Ig like domain 1)
- CACNG4 (calcium voltage-gated channel auxiliary subunit gamma 4)
- RRAD (RRAD, Ras related glycolysis inhibitor and calcium channel regulator)
- RANGRF (RAN guanine nucleotide release factor)
- REM1 (RRAD and GEM like GTPase 1)
- A0A8I3MQN7
- CACNG3 (calcium voltage-gated channel auxiliary subunit gamma 3)
- AKAP9 (A-kinase anchoring protein 9)
- KCNIP2 (potassium voltage-gated channel interacting protein 2)
- A0A8I3P4I4
- TMC7 (transmembrane channel like 7)
- SCN3B (sodium voltage-gated channel beta subunit 3)
- BCL2 (BCL2 apoptosis regulator)
- KCNS2 (potassium voltage-gated channel modifier subfamily S member 2)
- SCN1B (sodium voltage-gated channel beta subunit 1)
- KCNAB2 (potassium voltage-gated channel subfamily A regulatory beta subunit 2)
- MCUB (mitochondrial calcium uniporter dominant negative subunit beta)
- NALF2 (NALCN channel auxiliary factor 2)
- KCNE2 (potassium voltage-gated channel subfamily E regulatory subunit 2)
- CABP2 (calcium binding protein 2)
- DPP10 (dipeptidyl peptidase like 10)
- CACNG2 (calcium voltage-gated channel auxiliary subunit gamma 2)
- PLN (phospholamban)
- NRROS (negative regulator of reactive oxygen species)
- CAV1 (caveolin 1)
- BSND (barttin CLCNK type accessory subunit beta)
- SNTA1 (syntrophin alpha 1)
- SGK2 (serum/glucocorticoid regulated kinase 2)
- FXYD7 (FXYD domain containing ion transport regulator 7)
- LRRC55 (leucine rich repeat containing 55)
- SCN2B (sodium voltage-gated channel beta subunit 2)
- CABP4 (calcium binding protein 4)
- LRRC26 (leucine rich repeat containing 26)
- OXSR1 (oxidative stress responsive kinase 1)
- NHERF1 (NHERF family PDZ scaffold protein 1)
- ENSA (endosulfine alpha)
- KCNF1 (potassium voltage-gated channel modifier subfamily F member 1)
- STOML3 (stomatin like 3)
- STOM (stomatin)
- PTPN3 (protein tyrosine phosphatase non-receptor type 3)
- KCNIP3 (potassium voltage-gated channel interacting protein 3)
- LRRC38 (leucine rich repeat containing 38)
- GLRX (glutaredoxin)
- FGF12 (fibroblast growth factor 12)
- CACNG8 (calcium voltage-gated channel auxiliary subunit gamma 8)
- STIM1 (stromal interaction molecule 1)
- WNK2 (WNK lysine deficient protein kinase 2)
- KCNB1 (potassium voltage-gated channel subfamily B member 1)
- LRRC52 (leucine rich repeat containing 52)
- CACNG7 (calcium voltage-gated channel auxiliary subunit gamma 7)
- KCNIP1 (potassium voltage-gated channel interacting protein 1)
- ACE2 (angiotensin converting enzyme 2)
- FGF11 (fibroblast growth factor 11)
- STIM2 (stromal interaction molecule 2)
- KCNMB2 (potassium calcium-activated channel subfamily M regulatory beta subunit 2)
- NEDD4L (NEDD4 like E3 ubiquitin protein ligase)
- KCNV1 (potassium voltage-gated channel modifier subfamily V member 1)
- ANO9 (anoctamin 9)
- KCNE5 (potassium voltage-gated channel subfamily E regulatory subunit 5)
- GEM (GTP binding protein overexpressed in skeletal muscle)
- KCNB2 (potassium voltage-gated channel subfamily B member 2)
- DPP6 (dipeptidyl peptidase like 6)
- ATP1B1 (ATPase Na+/K+ transporting subunit beta 1)
- CACNG1 (calcium voltage-gated channel auxiliary subunit gamma 1)
- GRM7 (glutamate metabotropic receptor 7)
- PRKCB (protein kinase C beta)
- STK39 (serine/threonine kinase 39)
